Fbxw7
Mus musculus, miEAA, miRTarBase mature

microRNAs (6):
- mmu-miR-223-3p
- mmu-miR-25-3p
- mmu-miR-136-5p
- mmu-miR-324-3p
- mmu-miR-27a-3p
- mmu-miR-182-5p
